Organism: Homo sapiens
Source: miEAA, GO Annotations indirect mature

microRNAs (37):
hsa-miR-4276, hsa-miR-4632-3p, hsa-miR-8073, hsa-miR-6733-3p, hsa-miR-221-5p, hsa-miR-1976, hsa-miR-6795-5p, hsa-miR-30d-3p, hsa-miR-6731-5p, hsa-miR-6132, hsa-miR-181d-3p, hsa-miR-30e-3p, hsa-miR-4302, hsa-miR-7111-5p, hsa-miR-8085, hsa-miR-335-5p, hsa-miR-885-5p, hsa-miR-5698, hsa-miR-30a-3p, hsa-miR-6499-5p, hsa-miR-558, hsa-miR-6722-3p, hsa-miR-6895-3p, hsa-miR-6777-3p, hsa-miR-6781-5p,
hsa-miR-6836-5p, hsa-miR-3189-5p, hsa-miR-6887-5p, hsa-miR-4723-5p, hsa-miR-128-1-5p, hsa-miR-6870-5p, hsa-miR-128-2-5p, hsa-miR-1909-3p, hsa-miR-6848-3p, hsa-miR-6843-3p, hsa-miR-6845-3p, hsa-miR-3175

microRNA set: hindlimb morphogenesis (GO:0035137)
